Set: MP_ABNORMAL_LYMPH_NODE_T_CELL_DOMAIN_MORPHOLOGY
Species: Mus musculus
Database: MSigDB 2026.2.Mm, Mammalian Phenotype Ontology
Description: any structural anomaly of the paracortex and interfollicular cortex of the lymph node in which T lymphocytes home to survey dendritic cells; T lymphocytes proliferate in the paracortex and enlarge it but do not produce structures analogous to germinal centers
Exact source: MP:0002347

Members (5):
- Foxp3 (forkhead box P3)
- Cd4 (CD4 antigen)
- Foxn1 (forkhead box N1)
- Cebpb (CCAAT/enhancer binding protein beta)
- Ccr7 (C-C motif chemokine receptor 7)
